Organism: Homo sapiens
Source: Enrichr library Descartes Cell Types and Tissue 2021
Set type: marker genes of a cell type
Resource: https://descartes.brotmanbaty.org/bbi/human-gene-expression-during-development/

Genes (108):
- MYOM1 (myomesin 1)
- PTGS1 (prostaglandin-endoperoxide synthase 1)
- LAT (linker for activation of T cells)
- ITGB3 (integrin subunit beta 3)
- ITGA2B (integrin subunit alpha 2b)
- WFDC1 (WAP four-disulfide core domain 1)
- MMRN1 (multimerin 1)
- INAFM2 (InaF motif containing 2)
- TUBAL3 (tubulin alpha like 3)
- NRGN (neurogranin)
- TUBA8 (tubulin alpha 8)
- MPIG6B (megakaryocyte and platelet inhibitory receptor G6b)
- C19orf33 (chromosome 19 open reading frame 33)
- ACRBP (acrosin binding protein)
- EXOC3L4 (exocyst complex component 3 like 4)
- ARHGAP6 (Rho GTPase activating protein 6)
- SERPINB1 (serpin family B member 1)
- XIRP2 (xin actin binding repeat containing 2)
- CPA3 (carboxypeptidase A3)
- CFAP45 (cilia and flagella associated protein 45)
- GP9 (glycoprotein IX platelet)
- PLEK (pleckstrin)
- LINC00534 (long independently transcribed non-coding RNA 534)
- MEGT1
- PIRAT1 (PU.1 (SPI1) induced regulator of S100A8 and S100A9 alarmin transcription 1)
- MYEOV (myeloma overexpressed)
- ACTN1 (actinin alpha 1)
- TMSB4Y (thymosin beta 4 Y-linked)
- XYLT2 (xylosyltransferase 2)
- CHRNA2 (cholinergic receptor nicotinic alpha 2 subunit)
- PDLIM1 (PDZ and LIM domain 1)
- LOXHD1 (lipoxygenase homology PLAT domains 1)
- PKHD1L1 (PKHD1 like 1)
- SELP (selectin P)
- MPL (MPL proto-oncogene, thrombopoietin receptor)
- CAPN11 (calpain 11)
- TMEM91 (transmembrane protein 91)
- RUFY1 (RUN and FYVE domain containing 1)
- RBPMS2 (RNA binding protein, mRNA processing factor 2)
- IRAG1 (inositol 1,4,5-triphosphate receptor associated 1)
- ITGB1BP2 (integrin subunit beta 1 binding protein 2)
- C1orf116 (chromosome 1 open reading frame 116)
- EGF (epidermal growth factor)
- F2RL3 (F2R like thrombin or trypsin receptor 3)
- SLC37A1 (solute carrier family 37 member 1)
- GP1BA (glycoprotein Ib platelet subunit alpha)
- CMTM2 (CKLF like MARVEL transmembrane domain containing 2)
- LINC00989 (long independently transcribed non-coding RNA 989)
- PADI4 (peptidyl arginine deiminase 4)
- CCDC175 (coiled-coil domain containing 175)
- CLEC1B (C-type lectin domain family 1 member B)
- PTCRA (pre T cell antigen receptor alpha)
- ANKRD33B (ankyrin repeat domain 33B)
- THBS1 (thrombospondin 1)
- ELOVL7 (ELOVL fatty acid elongase 7)
- GP5 (glycoprotein V platelet)
- SEPTIN5 (septin 5)
- P2RX1 (purinergic receptor P2X 1)
- AQP10 (aquaporin 10)
- SPATA16 (spermatogenesis associated 16)
- TREML1 (triggering receptor expressed on myeloid cells like 1)
- HGD (homogentisate 1,2-dioxygenase)
- COL24A1 (collagen type XXIV alpha 1 chain)
- GP6 (glycoprotein VI platelet)
- PPBP (pro-platelet basic protein)
- KCNMB1 (potassium calcium-activated channel subfamily M regulatory beta subunit 1)
- CRISP3 (cysteine rich secretory protein 3)
- ZCCHC3 (zinc finger CCHC-type containing 3)
- BEND2 (BEN domain containing 2)
- LIMS1 (LIM zinc finger domain containing 1)
- CMTM6 (CKLF like MARVEL transmembrane domain containing 6)
- EFHC2 (EF-hand domain containing 2)
- ZYX (zyxin)
- HPSE (heparanase)
- TLN1 (talin 1)
- FCER1A (Fc epsilon receptor Ia)
- SLC8A3 (solute carrier family 8 member A3)
- MCEMP1 (mast cell expressed membrane protein 1)
- HYAL3 (hyaluronidase 3)
- KCNRG (potassium channel regulator)
- ALOX12 (arachidonate 12-lipoxygenase, 12S type)
- SEC14L5 (SEC14 like lipid binding 5)
- DNAAF3 (dynein axonemal assembly factor 3)
- CXCL3 (C-X-C motif chemokine ligand 3)
- PF4 (platelet factor 4)
- ADCY6 (adenylate cyclase 6)
- PCP2 (Purkinje cell protein 2)
- LINC02915 (long independently transcribed non-coding RNA 2915)
- RSU1 (Ras suppressor protein 1)
- RAB27B (RAB27B, member RAS oncogene family)
- SAXO6 (stabilizer of axonemal microtubules 6)
- LY6G6F (lymphocyte antigen 6 family member G6F)
- FERMT3 (FERM domain containing kindlin 3)
- HBD (hemoglobin subunit delta)
- GCSAML (germinal center associated signaling and motility like)
- H4C8 (H4 clustered histone 8)
- LGALSL (galectin like)
- CBFA2T3 (CBFA2/RUNX1 partner transcriptional co-repressor 3)
- LTBP1 (latent transforming growth factor beta binding protein 1)
- EIF2S2P4 (eukaryotic translation initiation factor 2 subunit 2 beta pseudogene 4)
- RGS18 (regulator of G protein signaling 18)
- RPL17P22 (ribosomal protein L17 pseudogene 22)
- LINC00504 (long independently transcribed non-coding RNA 504)
- CNST (consortin, connexin sorting protein)
- CXCL2 (C-X-C motif chemokine ligand 2)
- PROSER2 (proline and serine rich 2)
- TUBB1 (tubulin beta 1 class VI)
- LEFTY1 (left-right determination factor 1)

Gene set: Megakaryocytes in Adrenal
